O-methyltransferase activity
Drosophila melanogaster, Gene Ontology annotations

Catalysis of the transfer of a methyl group to the oxygen atom of an acceptor molecule.

Identifier: GO:0008171
Parent terms: is a methyltransferase activity
Child terms with annotated genes: methyltransferase cap1 activity (2); carboxyl-O-methyltransferase activity (7); farnesoic acid O-methyltransferase activity (1); 3-demethylubiquinol 3-O-methyltransferase activity (1); RNA 2'-O-methyltransferase activity (4); 3-demethylubiquinone 3-O-methyltransferase activity (1); methyltransferase cap2 activity (1)
Aspect: molecular function
Evidence codes: IBA biological aspect of ancestor; IEA electronic annotation

Genes annotated directly (6):
- aft (adrift): enables, IEA
- bin3 (bicoid-interacting protein 3): enables, IBA; IEA
- CG11342 (uncharacterized protein): enables, IBA
- CG1239 (uncharacterized protein): enables, IBA; IEA
- Cmtr1 (Cap methyltransferase 1): enables, IEA
- Hen1 (Hen1 methyltransferase): enables, IEA; IBA

Further genes annotated to more specific terms (12):
- CG11474 (uncharacterized protein)
- CG11475 (uncharacterized protein)
- CG14100 (uncharacterized protein)
- CG2921 (uncharacterized protein)
- CG3793 (uncharacterized protein)
- CG4161 (uncharacterized protein)
- CG8939 (uncharacterized protein)
- Coq3 (Coenzyme Q3)
- Icmt (Isoprenylcysteine carboxyl methyltransferase)
- jhamt (juvenile hormone acid methyltransferase)
- Mrm2 (Mitochondrial rRNA methyltransferase 2)
- Pcmt (Protein-L-isoaspartate (D-aspartate) O-methyltransferase)
